PRDM1 (PR/SET domain 1)
Homo sapiens, ChEA3, ReMap ChIP-seq library

Content: genes near the strongest ChIP-seq peaks of the factor, merged over experiments

Putative targets (1446):
LINC02205, RNU7-25P, HCCAT5, RNU6-148P, MALAT1, MIR22HG, WDR81, ITGBL1, MIR22, IL20, RN7SL303P, LARP1, APOL2, TLCD2, MARCOL, ATF3, RHOBTB2, RN7SL803P, ZKSCAN3, PXMP4, ZSCAN31, RNY1P10, ZNF341, SERPINE1, AMIGO2,
PCED1B, EHD4-AS1, APOL1, PTGES, XPO6, RIC3, RNU4-10P, KRT7, RNA5SP396, SNORD83B, KLRK1, ADAMTSL1, IL22, MIR4289, LINC02860, SLC35D4, LINC00592, SNORD83A, LINC02874, LINC01914, ARL4A, BMP6, IL24, IL33, LINC02068,
LINC01818, ATG16L1, CD46, MET, BCL2L10, SLC35F3, SNORD43, CBR1, ZKSCAN4, LINC01827, RPL3, NFIX, FXR2, ZBTB20, LINC02243, ZHX1, ZHX1-C8orf76, TMEM267, RNU6-952P, OLR1, TMEM52B, PNRC1, KCMF1, PLK2, MT2A,
FSTL5, SHBG, NR4A3, RNU6-992P, CLIC6, NCKAP5-IT1, SLC39A10, ZFP36L1, SLC7A2, CSF1, LGR4, HTATIP2, RN7SL32P, STAU2-AS1, VXN, ARL6IP5, ATP13A3-DT, SACK1A, EVI5L, LINC02185, MIR4259, ELF1, WBP4, CFAP45, MIR99A,
MIRLET7C, MIR1303, PEBP4, BATF3, TP53TG5, MIR4674, PSMB8-AS1, LINC00243, TAP2, NALT1, PSMB9, SERTAD4-AS1, ADAM12, RNU6-1291P, LINC02898, ZFX, IFIT2, NOTCH1, BLOC1S5, PSMB8, BLOC1S5-TXNDC5, NKAPL, GTF2I, ZFX-AS1, MIR6165,
LINC00626, UBA3, SETD4, GSR, SERTAD4, RNU6ATAC38P, CUX1, C11orf24, DYRK1A, RNU6-951P, LINC01629, KLHL29, DBNDD2, PPP1R3C, MAP3K14, CBX8, TMEM245, MARK3, GDF15, CASP1, LINC02570, RNU6-307P, LINC02015, EPB41L1, RN7SL706P,
PIGT, EWSAT1, ATP13A3, RNU6-919P, VIT, SLC39A8, MARCHF10, SLC16A5, C1orf220, HCAR2, ERG, BCAN, BIRC3, LINC02111, LINC02104, PHOX2B, ZBTB5, GARIN4, LINC02186, MIR3128, RAB20, RN7SL636P, PRG4, RNU6-1304P, CDK17,
PBX1, MIR3175, FAM9B, CACYBP, KRT10, RNA5SP443, UBXN8, ZSCAN26, LINC01698, NMI, KIRREL1-IT1, MAGIX, PLP2, DHRS9, MXI1, LINC00578, RNU7-19P, RNU6ATAC19P, RIOK3, NR2F1, LINC00601, RN7SL356P, IQCJ-SCHIP1-AS1, PRPS1, FNBP1,
S100A16, KRT10-AS1, RPS6KC1, KRT12, CBX2, LINC02901, EPAS1, TIMP1, ESRP2, PLA2G15, EFEMP1, PTGIS, PDGFA, ID3, RN7SKP133, LINC01787, ARAF, DDB2, LINC01714, NUCB2, RNU6-1138P, RN7SL336P, CDIN1, RN7SKP208, CAMTA1-IT1,
CNKSR3, RN7SL262P, RNU2-62P, PIK3C2A, HNRNPK, RMI1, C6orf62, LINC00189, RNU6-979P, SLC7A11, PABIR2, ADGRL2, NR2F1-AS1, F11R, PABIR3, PRR34, TEAD1, MBNL3, BACH1, RNU6-628P, TNFRSF1A, CHD2, MIRLET7BHG, KRT7-AS, PRR34-AS1,
MIR1469, DAB2, DNAJB1, TECR, MIR639, LINC02404, TAP1, RNU6-189P, SAT2, REV3L, TRAF3IP2-AS1, IL26, RNU1-7P, RGS16, RNASEL, HCAR3, PLIN2, LINC01825, LINC01686, RN7SKP186, RBM34, STX11, ZSCAN9, COL21A1, POLR1E,
PRDM9, CLOCK, S100A14, CRIM1, MDS2, MATN4, RBPJL, AHSG, SOX15, CCL20, RNU6-279P, ASPA, MIR6773, LINC00474, BMP5, RN7SL391P, BHLHE40-AS1, RN7SL135P, AP1S1, BEND7, KRT86, MIR6812, SPTBN5, LHX1-DT, C5orf15,
LHX1, MIEN1, MIR4728, RN7SL385P, PDXP, LGALS1, NOL12, VGLL3, MIR4769, LINC03040, RSPH1, SLC37A1, HAPLN2, BHLHE40, MIR7703, EMC9, NRL, FITM1, PSME1, RNF31, TMEM100, RNU2-61P, SRGAP1, LINC00370, LIPC,
CDH1, RNA5SP429, FGFBP1, DCAF11, LINC02521, SERPINF2, PALMD, ARRB1, SLC7A6, NGFR, WFDC3, DNTTIP1, CRISPLD1, MIR3189, LINC00899, MT1E, EFNA4, EFNA3, PSME2, LGALS14, CDH7, CASP5, MIR216A, MIR217, LSM14B,
RNU6-1306P, CYB5B, TMEM270, FEZ2, KLF2, MPDU1, STOML1, PML, LINC01600, FRY, ZNF341-AS1, ANO10, IKBKE-AS1, IKBKE, MIR6769B, CHMP4B, RHOD, LAPTM4A, TSTD1, EID2, NR2F2-AS1, LINC00427, LINC02004, TOB1, RNY1P8,
RNU6-74P, RN7SL653P, EEF1E1-BLOC1S5, RNU4-90P, EEF1E1, MOK, ADAM15, KIAA0513, VSIG8, PGAP3, TACSTD2, RN7SL713P, ASB8, CCDC184, CITED4, PACSIN3, LRP1-AS, STAT6, LRP1, RNU6-25P, OMA1, DAB1, PPFIA1, KRT20, RN7SKP11,
TOB1-AS1, TOMM20, TERF2, DDR1-DT, MB21D2, RASSF5, CAMTA1-DT, CAMTA1, ABHD5, CHCT1, DDR1, PLEKHG6, MT3, NR2F2, CD68, RNA5SP534, ARMC7, TMEM184C, SIX2, RN7SKP30, UST, CRTC3-AS1, BLM, SSTR1, TEX48,
MIR3619, RNU6-1324P, SCYL1, SNORA14B, GPR107, EZR, SLC24A5, RN7SKP116, YWHAQ, SNORA67, IGFL1, EZR-AS1, EEIG2, PRPF8, RNA5SP46, RNU6-158P, OCIAD2, GPR78, SCAF4, CKS2, MIR3153, SECISBP2, MIR326, FBN1, CFTR-AS1,
OBI1, ARPC5, CIZ1, DNM1, KRT80, SNORD10, TRIOBP, MIR6070, RN7SL190P, HIVEP1, MIR4688, MDK, SPINK6, GCNT3, RGL1, MIR7-1, GBP3, GBP1, PAIP2, WWC1, SPON1-AS1, RN7SL683P, PLEKHA8, DUSP1, LINC01740,
ARF6, ANKRD33B, RN7SKP105, SLC23A1, USP25, NPAS4, RN7SL197P, SNORA48, IL18, FKBP14, VTRNA2-1, RNA5SP273, MIR4653, PRKCI, ARMC12, CLPSL2, RN7SL108P, FLNB, PRICKLE3, CFAP210, PHOSPHO2, KLHL23, GRB7, PDK4, PAQR5,
PRRC2B, PELI3, HSPB8, SLC25A37, EXT1, FGF2, H2BC11, DCST1-AS1, PGBD1, TNFRSF25, MIR4252, H2AC11, EIF4A1, MRPL11, MIR3921, RNA5SP499, GNS, RNU6-1240P, RNU6-1101P, NR3C1, RBM43, RNA5SP69, TEX35, B4GALT5, LINC02265,
CHRNA9, DAOA, CSRP1, RPS10P7, MT1M, USP1, KIRREL1, CHAT, TBC1D30, TSKS, NCF2, GBP7, GBP2, SH3BP4, LMOD3, AK2, LINC01303, UQCRHL, SPEN, RN7SL846P, TAGLN2, AZIN2, ZNF784, ZNF580, ZNF581,
CCDC106, ZNF865, ZNF488, MIR557, PCTP, HLA-DOB, U2AF2, ZFHX3, ESPN, EPGN, ACP2, NR1H3, EBLN2, SNORD74B, S100A1, HES2, MIR100, MIRLET7A2, SLC19A2, TRABD2A, TMSB10, SLTM, USF1, WASHC5, MTX3,
NKX3-1, RIGI, PLAAT4, TLR3, TRIM21, ESD, LINC02100, FLT3LG, IFIT1, SAV1, LINC02328, ELL3, PLA2G4A, LIF, NUDT9, TMX3, SLC33A1, AMZ2, VWA5A, HELB, TMEM256, AIMP1, MIGA1, SPG11, CFB,
LINC02366, TEAD2, MRPL4, LINC01085, LINC01778, CEP70, ZCCHC24, TMEM140, MBD4, UBA7, FHIP1A-DT, PAXIP1-AS2, ACTRT3, PRMT3, PGBD4, CLTC, ACTBL2, DRC3, H3C4, SLC6A9, THBS4, KCTD16, BTN3A3, LAMTOR3, TASOR2,
UXT-AS1, SYTL4, TMEM256-PLSCR3, LINC01278, MZT2B, CD55, SP140L, DROSHA, TYMSOS, YIPF5, DENND2D, UPF2, ALS2, RNY4, C3orf52, SLC18A3, TRIM44, RBM41, SAP30L-AS1, FKBP2, ARB2A, TMA7, TM4SF4, BIN1, PRR11,
USP27X-DT, MYCL, RSF1, SEPTIN7-DT, LINC02217, PDLIM7, LINC02331, CDC50A, LINGO1-AS2, BCDIN3D-AS1, TIPRL, CCDC102B, NCKAP5L, IFT122, CWF19L1, SUCO, RANBP3L, TNFRSF10B, STX3, JAGN1, INO80, SENP3, PIP4K2B, MOCOS, H2BC12,
YARS1, HNRNPA3, CSNK1G3, TBL1X, DUSP10, EFCAB14, DDA1, CISH, C5orf22, FAM149B1, LGALS3BP, SKA2, TRIM11, MBD5, ERAP1, PTK2, EARS2, NFYA, HOOK1, ROPN1L, MINDY1, H4C2, NSMCE2, MIGA2, EMC7,
MAGOHB, LINC00944, ZC3H15, OAZ1, SDR39U1, ITGB1, AAMDC, TMEM179B, PMM1, NOS1AP, SAP30L, LINC01900, COX14, SEPTIN6, IL4R, TLN1, OS9, MDC1, DHX15, PRUNE1, SP100, H2AC12, PSMB10, MON1B, HCG23,
SEH1L, RASSF9, UBFD1, CIRSR, SRGAP2C, SRGAP2, ECT2, CTDSPL2, SCRN3, MYL11, MX1, SPCS1, IVNS1ABP, DPYD, PI3, CREB3, RNVU1-21, TCEANC, DNAJC27, RNU5A-8P, ZSCAN2, UXT, MAL2, PRKACA, HDGFL2,
COPE, TAPBP, CCDC51, THADA, KDSR, MIR4444-1, SMDT1, RNA5SP21, PELI2, MIR6768, TNFSF15, MEAF6, OSBP, MIR6853, METTL15, CDIPTOSP, LINC02320, ZNF852, FHIP1A, RNU6-936P, DENND4C, MYL12B, N4BP2L2, TTYH2, TAPBPL,
PRRC2C, KIF18A, RN7SL1, SEPTIN7, SLC36A4, UPK1A-AS1, ANKRD17, JSRP1, TOM1L2, TBC1D10B, ME2, VCP, DNAJC27-AS1, SOCS7, OXSR1, MAPKAPK3, UMAD1, ID2-AS1, SLC35H1, SERF2, TMEM45A, H4C3, LARP1B, CDIPT, TIA1,
ATP6V0D1, DCAF6, ELOVL1, CD27-AS1, STAT1, INPPL1, C2orf42, TFRC, DENND4B, FOXP1, RPL10A, LIF-AS1, RN7SL396P, UBR2, DDX49, PARD3, UCA1, PRR12, RALY, PIGA, PKM, F2RL1, MARF1, TMSB4X, KLF9,
SANBR, DGKA, PREP, TMEM68, USP27X, TENT5A, TBC1D22B, POGLUT1, RARS1, RN7SL648P, SLC26A1, S100A6, MRPS23, GINM1, PDE8A, NR1D1, DKKL1, FAM184A, LINC00941, PARP3, LINC02454, NDE1, ANKRD29, ECPAS, HSF1,
MTHFS, MIR484, MIR3143, AMER1, NLGN2, CASC11, SH2B3, NOD1, POMP, MIR216B, LMO7, TMEM39A, BFAR, TEX12, ORC4, SLC29A2, TBX1, NUB1, STMP1, MYC, BBIP1, MPC2, USP10, ZBTB18, NXNL2,
IRGM, SLC12A7, CLDN6, DYNC1I2, DENND5A, PRECSIT, LINC01655, ITGB3BP, LINC02098, TYMS, DUSP4, RBCK1, ADIPOR1, NOSIP, CHCHD3, EID2B, NFKBID, PARN, RNU5E-1, LUCAT1, DIO2-AS1, MROH1, CD82, CDH3, SMIM14,
NR2C1, SLC41A2, ABHD8, HLA-A, SPART-AS1, CASP4, RN7SL297P, CAMLG, TGS1, IL18BP, MIR6745, BOP1, RHOBTB3, TBPL1, PFN4, ATAD2B, RNF168, TMEM165, MIR4785, ABCA10, SMPD4, RUMY2, RNU5E-4P, TOM1, SMAD3,
BBX, C4BPB, NUCKS1, RNU6-681P, KIF24, GOLGB1, PRPF3, ZNF224, HCST, FZD1, DIAPH3, TMEM217, PARD3-DT, ADAMTS6, LINC00239, SHOC2, MPV17L2, SYDE2, ECD, PRNCR1, SRD5A3-AS1, TMEM123, ASAP1, BHLHE41, RDX,
RRP9, IL6, LINC02022, MAP3K11, UBXN2A, PPIP5K2, GIN1, BTG1, MCUB, KLRC4, MIR6131, SECTM1, RASAL2, RNU6-829P, ZNF620, PPRC1, RNA5SP146, HEG1, PSMA4, PGM1, WDR74, RNU2-2, SEMA4B, LINC01213, GALNT9,
GADD45B, RALY-AS1, DOCK7, RUMY1, SGK1, AGTPBP1, IGSF1, MIDN, RNF169, RASAL2-AS1, B4GALT1-AS1, GLT8D1, H4C9, ORAI3, KCNAB1, DYNLL2, KPNA5, RNU6-710P, NAP1L1, IKZF2, MTF2, TRAPPC8, SCML1, RNA5SP365, REEP5,
FST, LINC02545, UBE2QL1, RNU6-1154P, VAMP5, LINC00161, VNN1, PCNX3, GLI3, MIR4529, CBLB, S100PBP, RNU6-929P, SENP3-EIF4A1, RGS2, C1QA, RNU6-92P, TMEM14A, SLC16A7, SLC25A24, KDM6A, GSN-AS1, PRKD3, ETS2, ETFA,
RGSL1, USP9X, S100A2, FKBP5, CIITA, SP110, NEURL1-AS1, SNORD45B, CCND1, SIRPG-AS1, MIR5689, B4GALT1, TM2D1, PATJ, LINC01204, SIPA1L1, RMDN3, PJA2, PATL1, FOXK1, LINC01619, SNHG28, LEO1, RNU6-841P, TRIM25,
USP6NL, MIR6076, TXNDC12, SNHG1, SNORD25, SNORD26, SNORD27, SNORD28, SNORD30, SNORD22, SLC3A2, RNU6-171P, H2AC7, BAZ1A, LINC01348, BTF3L4, NDUFAF6, ZBTB14, MYO16, ENTPD7, S100B, LINC00629, BCL10, CITED2, AGRP,
IL15RA, GEMIN8, RPL15, CYP11A1, LINC02077, HDAC4, CREB1, SLC6A15, SLC26A3, RGMB, NEGR1, IFI44L, TRIM68, PDZD4, MIR6748, MIR6780B, H2BC7, ALDH3A2, KAT6A, MIR4679-2, RN7SL745P, ST6GALNAC1, RNF19B, MIOS, BLOC1S2,
CCDC9, OR4D2, RHOV, PRDM8, HTR1D, NRG4, GSTA1, TNFRSF12A, LINC02013, LINC01323, ST6GALNAC4, VEZF1, TMEM266, LINC01977, ZBTB10, MIR942, CBLN2, FLRT2, TINAGL1, LINC01173, IGIP, CRKL, WDR6, ZC3HAV1, TUBB,
SPTBN4, PALM2AKAP2, ENAH, MBNL1, KRT32, ID2, CLK1, SMAD4, CEBPD, BRD3, RNU4-63P, RNU6-230P, RNA5SP157, E2F7, RGMB-AS1, MIR7111, FBXO22, EEF1A1, GSTA3, HMGB2, HSD11B1, LINC02875, SMCP, KLRC4-KLRK1, MIR548D2,
MIR7845, HSPA4L, NPTX2, PCA3, RAD21-AS1, TRIM55, WBP2, TUBB2B, PSMG4, PHLDB2, CDK14, MYNN, TBX2-AS1, SKIC8, CCNE2, LTBP3, RNA5SP335, MEGF9, BLVRB, RNU6-281P, MARK2, TP53BP2, SLC13A3, STX5, RNU6-118P,
NXF1, MIR6514, TMEM223, SMURF1, AQP1, DUS3L, MAP3K1, CX3CR1, FAM240A, BSN-AS1, RNU2-32P, SCRN2, TCIM, WDR75, NOA1, LINC01271, UBQLN2, LINC01280, MIR3610, XKR3, ANGPTL1, THOC6, CLPSL1, PEAR1, ANKRD33,
LINC01913, RNA5SP292, PRMT2IP, NETO1, RAD21, LINC00272, PCDHAC2, RAB14, C19orf33, CPED1, SNORD45A, SSH2, CGREF1, MTNAP1, BIRC7, PPARG, ZXDC, SLIT2, KATNB1, HCFC1R1, RNU6-953P, GGT7, TNFSF13, FIZ1, MIR3680-1,
GALNT12, B3GALT2, ENO4, CTRC, UPP1, LIPG, TEDC2, FGD4, HINT3, MNS1, SPATA4, KLF7, SLC25A29, ZNF683, CHRM4, TMEM272, RNU6-227P, NATD1, CHI3L2, RNA5SP137, CDC6, DGKZ, MADD, C1GALT1, NUMB,
GALNT2, SNORD13P1, ZBTB22, RNA5SP240, MIR1285-2, MIR6734, OSR1, DENND1A, SLC1A7, MIR4470, C2-AS1, CD38, RN7SL167P, TMEM219, SELPLG, MIR3142HG, ARHGAP26-AS1, SPINK13, RNU6-403P, OSTN-AS1, ASPH, LNP1, LINC01151, OR10AD1, IL11RA,
GPD2, RNU6-240P, TRBV10-3, TRAT1, SPRED2, ANGPTL4, SNORD45C, SNTG1, LINC00443, P3H2-AS1, MIR301A, HSPA12A, LINC00570, SMURF2, ZNF329, SSPN, RNU6-640P, ACSS2, RN7SL799P, DENND6B, GRB14, TOMM70, ACBD7, COX7C, POLR2B,
SEC31A, MOV10, KRT24, DNAJA1, PLCE1-AS2, TPM3, NOC3L, MTDH, PSMB2, TRBV13, XIAP, RNF13, APTX, GIPC1, EFCAB5, TXNRD1, MTHFD2L, AVEN, CTRL, SEMA6A, PRR5L, THAP9-AS1, PHGDH, GEN1, MZB1,
MYEOV, DGUOK, RN7SL804P, ITGB1-DT, TEX261, SPRY2, RB1CC1, CAPN9, TRIM22, CLMB, CARINH, MIR6127, H3C2, MIR3660, RNU6-471P, PYM1, ARHGAP35, H1-6, SAMHD1, THAP9, RN7SL372P, RNU11-2P, ARHGAP42, ABRA, OSGIN1,
RNA5SP476, LYPD3, DYSF, TERC, TLR8-AS1, S100A5, RNA5SP79, INPP5A, CDC42BPA, SEMA6A-AS2, ERBB2, MIR345, ARHGEF12, SOS1, FHL3, RABGGTB, LRRC15, STK17B, ARHGAP21, RNU6-900P, AATF, RN7SL736P, MIR671, SPATS2L, RNA5SP444,
PTGFRN, SNORD52, TRIM34, GSDMD, BMF, MIR190B, RN7SKP28, ITGB2, MYL6B, RNU6-1214P, LINC01554, MIR424, SMIM10L2A, SNRPA1, OPN4, APOL3, MIR503HG, RNA5SP233, ZNF524, PDLIM5, RNU6-939P, RN7SL466P, ANXA1, PRELID2, LRRC25,
MAPRE2, TMEM41B, ZXDA, ASAP3, C1QC, LARS1, RIPK4, ELAC1, MIR503, CRTC1, CRYBA1, TMEM131L, P3H2, LINC02296, HSD17B13, CAPZA2, MSH4, LINC01511, ITGB2-AS1, H4C1, PHETA2, C11orf91, RNU6-10P, NUAK1, MIR548Q,
IL1R1, RNU5B-2P, LINC02568, LINC01099, LDLR, IDUA, FMNL1, YTHDC2, MIR1288, LINC01681, SPTB, ZFAND6, RNU6-1247P, ZBTB33, DGKQ, TBCK, RNU6-977P, LINC01378, RNA5SP383, FAM237A, ZDHHC19
